FOSL2 (FOS like 2, AP-1 transcription factor subunit) (part 3 of 4)
Homo sapiens, TFLink, small- and large-scale evidence

Targets, continued:
NRG2, CTSB, UPF1, GOSR1, PAGR1, ZNF366, PARP3, SLC2A4, TAF9B, LIPT1, ZNF34, NID1, GFM1, KRT4, ANG, PPP1R12A, IL6R, MS4A6E, THYN1, ME1, TM9SF4, PARP6, SPATA33, TMTC3, CALU,
CLINT1, SYSRN, KIAA1958, EPHB1, DPY19L1, HABP2, CD81, MRPS9, ARID1A, ESS2, CHST15, ARHGAP44, TADA3, TEPSIN, SRGAP3, DDX21, CCDC38, CTDP1, TMEM170B, HARS1, SLC6A12, MRPL54, ZNF587B, TPCN1, NES,
RAD1, ADAMTS10, ST7, PLIN2, ABCC6, SLC39A8, TRABD2A, EIF4G3, SCO1, NAAA, IP6K1, SLC66A3, ETHE1, EIF2D, VEPH1, ANKZF1, IRF9, ELMO1, ZNF554, FEZ2, FNIP1, ZNF281, CCN5, MCU, CNNM4,
ARHGEF37, STAC3, PANK2, PAFAH1B2, MORN4, ZNF23, TRIM27, VAT1, ZFP2, C1QL4, HSP90B1, NDUFB10, ARL2BP, RELT, CNIH4, SMAP2, URM1, SUGP1, PIPOX, ZNF691, LPCAT3, HNRNPA1, PIK3C3, MAD2L2, CHERP,
LYST, NSMCE3, CORO7, XRCC6, ZNF579, NASP, CCDC124, SAR1A, C6orf52, GPBP1L1, BUB3, POM121, OR52K1, POLR3H, NXF1, MITD1, OSTM1, DNAAF6, BTBD18, IFT56, P2RX4, LRRC75B, TSR1, TIMM17A, GNAL,
CACTIN, ZFAND6, H2AC25, CAPRIN2, RSL24D1, LCN12, MRPL55, MANBAL, ZBTB38, UBA1, SERINC1, RHEB, ALPP, FH, MRPL9, MRPS27, NFKB2, RMDN3, TM9SF3, SEC11C, DUSP28, ZNF468, MBTD1, HSPA13, DNAI4,
SERPINF1, C11orf65, ZPLD1, CLEC11A, ANKRD28, ZNF117, MRM3, TOMM34, EAF1, HPCAL1, ITGBL1, MAK, WDR4, PGBD4, MPST, NTMT1, PCMTD1, COPS4, PROB1, EHD2, FASTKD4, ICAM5, AANAT, NUP37, SDCBP2,
GMPPA, TOPBP1, TWNK, BROX, LAT2, KMT2A, TTC9C, ENKUR, CIMIP7, VPS53, FGGY, SGSM2, SLC9A1, PEX6, EFHC1, FUNDC1, SCEL, ZP3, CLASRP, BAMBI, NAP1L4, TM9SF1, SMARCC2, CTRL, HOXC5,
DNM1, PRAME, CFAP206, RPN2, NFKBID, HECA, FYCO1, SEPTIN2, PEX5, DKK4, ASCC2, CAMSAP2, CUTA, DOCK9, COMTD1, BRPF1, GNG11, MTHFD1, IVD, SPPL2B, CISD3, LRRTM2, ATF7, ZBED3, IFI6,
CLN8, GNB5, RIMKLA, HSPB1, ESRRA, CRYBG1, TPGS1, ACP6, CDH26, LRRC28, RSPH3, SS18L1, ERI2, SIRT2, ZNF497, ADRB1, PHF13, NACC2, DBI, PPP4R4, MAPK12, EXOG, ATF7-NPFF, HGS, ADM,
POU2F2, CARMIL1, SUGCT, DDN, POR, TENT5B, ST6GALNAC4, RPL12, ESPL1, PPARA, C1orf216, BNIP1, MYL12A, PEBP4, ACLY, PAEP, COX6B2, DYNLT4, PATJ, SPATA1, TENM1, CD34, S100A11, RHBDD1, CABYR,
ECI1, LAPTM4B, KIF18A, GARS1, AKR7A2, C19orf53, TIPRL, SYP, APEH, NUCB2, PARL, C1orf232, CALR3, SOX6, AKNAD1, ADD2, FTSJ3, FAF2, MTRES1, NUDT1, HIF1AN, TAP1, RTL8A, INO80B, CCDC77,
ANAPC2, MMP20, ARB2A, MAGEF1, RAB3IL1, TBC1D14, LINC02694, PARP10, NELFB, CHCHD1, ZNF557, KIF26A, HACE1, MED21, C9, CISD1, ITSN2, ABCE1, MUC2, PCBP3, HOXC10, ALKBH3, OR4K5, ZGLP1, SLC2A13,
ZNRF2, G6PC1, DIXDC1, KLF13, EPB41, MACIR, TBC1D10B, DNM1L, ARF4, MED13, HAL, KAT2A, CRYM, AKIRIN1, TRIP4, DUSP9, EEF2, KALRN, VSIG10L, SPATA24, HSPE1-MOB4, OR2F2, FMN2, ADAM10, AUNIP,
SUMF2, CNOT8, UNC45A, TRIM62, MKS1, CSTF2T, RNASEH2A, BAK1, NRIP1, PDE8A, ADGRF2P, SLC26A1, CXorf65, COPS8, ZBTB25, WWC2, IDE, SCAF11, MRGPRD, ULK3, KLF16, GNPTG, GTPBP4, LRP1, CRLF3,
P3H2, CHI3L2, KAT6A, PXMP4, CSNK1G1, SHROOM4, APOC2, TMEM209, KCNIP3, TMEM221, UBAC2, EGFR, NRXN2, ARL5A, RBM47, DNAJA3, MRPS33, A2M, CARD9, NECAP1, NDUFS1, ZNF174, WDR35, FIZ1, PRKG1,
DRC10, CTSK, RACK1, NKD1, AGPAT4, AXIN1, TRPM4, VIRMA, HES4, TOM1L2, MRTFA, MYO15A, RGS5, CUEDC1, LSAMP, PRELID3A, HOGA1, BCL2L15, MAP2K1, PAXBP1, ZNF646, HROB, RNF225, CPHXL, NUP160,
KRT86, FARSB, BUD13, SYNDIG1, CTDNEP1, PXMP2, SIRT1, BTNL8, NGRN, TUT7, MEF2D, EHD3, PDE12, AATF, ADCK1, RAB35, TPD52L2, DYM, TVP23B, DIS3L, WDSUB1, APOBEC3C, ZNF507, MORF4L1, PGS1,
STRC, TIMM50, STAM2, JMY, PHIP, BRD8, IKBKB, ZNF222, PPFIA4, TSPAN18, NDUFA5, PIMREG, GPR82, CDC37L1, IGFBP6, SETD2, RIPK4, THOC1, FANCD2, MRPL40, CASZ1, ERICH6, LOC645967, ATG9B, SLC1A5,
ZBTB21, CCNB1IP1, BMP7, SEMA7A, PIANP, GPR21, EXTL3, RRAS, MTG1, DERL2, GALNS, SERPINA6, ANXA8L1, MAOB, WDR12, SNRPF, RPP14, SPATA4, LANCL2, KCNG3, CXXC1, SMG7, RRP7A, SEC22C, TRIM59,
PCSK9, SMG8, SLA, TFIP11, SPINDOC, CTH, DIP2A, ELF1, DGAT1, HK2, KRT5, RSAD1, KRTAP10-4, CSGALNACT1, RPL15, TTC17, GLTPD2, PHF20, YJU2, PRPSAP2, ZFP36L2, AGPAT5, TFAM, ALKBH5, ACAT2,
OIP5, PCSK7, LSM8, DDR1, NPC2, VCPKMT, ACTR10, DDIAS, DPH7, PDE11A, ZNF670, PLAAT3, CYB561A3, MZT2B, NAA16, STARD3, NCOA6, SP9, MYO9A, NRP1, NPFF, SALL4, EBPL, PCF11, GAN,
SNUPN, POP4, PDE3A, UNG, EPS15, URGCP, SMPD1, LRRFIP2, KDM4C, ACADM, ASAH1, CHST14, XTBD1, CRYZ, EMILIN1, DNASE1L3, ISOC1, PARP11, LEPROT, CCDC9B, RTP3, EFL1, TNK2, MACF1, NEK7,
TP53BP2, CSF2RB, REL, CREB3L3, MYLIP, RABGGTB, NRAS, MUC5B, MCRS1, BRD1, PRLR, SEMA4B, FERRY3, PAF1, RCC2, PDK3, LNP1, TM4SF19, RMND5B, SGF29, PUM3, FAM219A, MTFP1, RANBP1, AKT2,
CXorf58, RAB12, NOL11, CYP20A1, GDNF, ATP11B, SPCS1, NFYC, WDR7, USP31, LRP10, RNF183, GRAMD2A, KBTBD6, POLG, EZH1, MBD2, SIX5, MTHFD2, ARHGEF16, LETM2, GDF9, SLC39A5, KERA, NPHP1,
GAL3ST1, STAU1, C4orf51, POLR1H, CACNG6, CHAF1B, TBC1D28, USP12, PIGA, IFI44L, OSCP1, MOGS, MRO, NUP62CL, RREB1, HILPDA, ARL2, GPAM, CDNF, HAVCR1, TRMT1, SKAP1, LRRC32, TMBIM1, MAPRE2,
ECSIT, CDK2AP2, ENOSF1, GEMIN8, XPC, ZNF280A, ZSCAN5A, IPO7, STK25, KRTAP2-3, NUFIP2, GPNMB, SF3B4, STARD4, IMPDH2, KANSL2, SBK3, ATF4, TRIB2, FBXO30, MVP, MGAT5B, RAD23A, FKBP3, NDUFS8,
RBM23, LMNB2, BMPR1A, NFIL3, ZNF878, DUS3L, DHX37, CRACR2B, FGD6, FAM89A, SMG5, MRPL51, SNX3, ZNF607, CDV3, JMJD6, PRPF19, RRAGA, ATL1, TTC6, TMEM52B, NAGA, GTF3C4, GLA, MED25,
ELF4, DNAJC6, TBX18, IGDCC4, TNKS, CNIH1, CEP57L1, CPNE7, PLEKHG4, ZNF789, FOXO6, USP33, GALNT12, ALKBH2, CAPN2, CNST, BRIX1, FOXK1, RBCK1, KLC4, IFI27L1, SWSAP1, STAG1, GLIPR1L1, RIOK1,
TAF9, PTGDR2, ADIRF, ZNF286A, AHNAK, AASDH, DBNDD1, PIR, NNMT, ZNF30, LACTB2, MAZ, ATP7A, MAMLD1, SLC25A4, EHBP1L1, ZMYND12, ANAPC4, ATL2, JMJD1C, INAFM1, RNASE8, ZSWIM9, NIPAL2, MYT1,
DCUN1D3, VPS51, PAK1, TMC6, FBXO15, LYRM1, CASKIN2, TRAPPC4, RNF41, LBH, FLCN, PLSCR3, MED6, PGAP3, BPNT2, NAT10, CIPC, ZNF212, GPR158, RBBP6, RAD51AP2, CRHR1, FAF1, SDF2, RPL11,
DQX1, USP42, MDP1, CCNT2, F2, RNF19B, ADGRE5, ZNF391, TNFRSF10B, DEPDC7, PRKCA, ST6GAL2, TOMM22, LYAR, MED8, DNAJA2, TMEM39A, BPTF, DMKN, MZT2A, RASGRP3, UXT, C2orf78, PSMD11, GPN2,
DKK3, TLCD2, ADAR, NDUFA11, CRLS1, LPIN2, CLPTM1L, FLOT2, TENM4, MAB21L3, R3HDM4, GAL3ST2, KSR1, RBM33, KIFC3, TBC1D16, PNRC2, CCDC134, ZNF749, STIMATE, ARHGAP24, ZNF346, SPATA7, SLC35E4, NIPA2,
ELMOD3, BTG2, YWHAB, KRT19, HCN2, TMEM106C, SPRY1, NOX5, LDAF1, CENPP, FAM3A, MYO1E, MCL1, ENSA, WASHC2C, COPS2, EXOSC8, CD163L1, FAM110A, MALRD1, SOCS5, KIF22, TNRC6C, CCDC175, SUPT3H,
PAK1IP1, ESYT2, MFAP4, HES7, NRP2, VEZF1, PPFIBP2, HACD2, ICE2, PPP2R1B, KLHDC8B, MED12L, ZNF395, PNN, RAP1GAP, TIMM29, TRMT6, NSDHL, ZKSCAN8, CHRD, TRIM7, NPLOC4, HLA-C, TIMM8B, UFSP1,
CD3G, MPV17L2, VRK3, TSC22D1, ANKRD13C-DT, ZNF776, B4GALNT4, NOP2, NOP16, PLG, STX11, CCND3, VMA22, MRPL24, TMEM147, DORIP1, QTMAN, C19orf48P, ZNF721, ARMH4, CFAP210, CATSPERG, ARIH1, EVI2A, SFTPB,
TMEM115, TMEM135, KRTAP4-9, MTNAP1, YY1, CBY3, FBXL8, ERMN, METRNL, QPCT, CARD14, PATL2, POLR2B, TMEM92, PRCC, ATOSA, YIF1A, NUF2, THRA, SPRED2, USP14, LRRC37B, MRPS2, ANKRD18A, SLC25A18,
ARPC4-TTLL3, PLXNB1, AP2A2, GRIN2A, SURF4, FBXL2, ARHGAP18, RPS17, SERPINE3, KPNB1, SNAPC5, MBD5, CCDC159, WBP11, BCL2L13, SLC25A48, HINT3, NME3, SAPCD2, PDCD7, P4HA2, PKDCC, C18orf21, CCAR2, SYT5,
ZNF362, SSX2IP, MEAK7, ZNF655, ZNF169, WDR81, NME1, ABHD4, CMTR1, SAMD3, ST3GAL6, PKP2, PABPC4, TM2D1, TCF7, UNC79, MDM2, MAMDC4, EME1, ZDHHC4, DSP, TMEM160, PSEN1, PIAS4, TRPT1,
RASSF2, TTF2, FAM228B, CDC6, H1-4, SRARP, B9D1, GLUD1, GTF2I, PCDHA13, ANAPC10, MECP2, CAPN1, RHOC, KCNJ12, PTER, ZNF605, ABHD17B, PRKDC, RETREG3, UBA3, ATP6V1E2, GRTP1, SMAD6, HSD17B1,
CHMP2A, LNPEP, COG3, AXL, EXOSC5, RILPL2, EREG, CXCL17, HSPA1B, COL27A1, TLCD1, HLF, ISCU, C8orf44, MGAT4B, TUBA1C, TMEM38A, STK17A, ASB13, NGLY1, VRK2, GPT2, PDLIM4, TMEM9B, USP34,
PTPRG, PDS5B, SHOC2, C6orf58, TRIM34, CLIP4, MARK4, HNRNPA3, LSM11, RPL28, XDH, SF3A3, FBXL17, PRPF40B, MAP3K12, TOP1, KCNC3, OAZ3, IZUMO1R, KNL1, SELENOW, VWA5B2, REXO1, STARD3NL, CTR9,
UPRT, TSEN15, FRS2, CTNND1, CHTOP, C11orf24, YIF1B, TMEM129, NMRAL1, CNOT3, GOLGA5, CNEP1R1, SIPA1L3, GABPA, CD274, DEGS1, CAMKMT, RTCA, TMEM120B, CALCOCO2, HSPB9, PAM16, ADIPOR2, PTCHD4, GLIPR1,
ANGEL2, PPIG, EML3, ANKRD13D, ZMPSTE24, PAK6, NHS, IL1RAP, CORO1C, PRORP, PGR, CDC26, GPR37L1, IARS1, SEC61B, WFIKKN1, PIN1, TFPI2, SHC2, FHIP2A, EXOSC10, WDR19, P4HB, ANKRD35, ZFP62,
GSTZ1, RPL3L, LOXL2, SMC2, ZNF570, PRICKLE4, OTX1, CKS2, ZDHHC3, TRMT10C, H2BC26, CDCA3, VMAC, EFCAB12, CCDC126, WDR62, PPM1L, SDSL, APAF1, CCDC61, NDUFC2, IL11RA, FGF1, EI24, ARHGAP17,
HRCT1, CHRNE, FBXO17, OXNAD1, SHKBP1, MAP3K9, IFT43, PRKRIP1, PLAG1, PDCD4, BLOC1S1, ISG15, BCL2L14, LAMTOR2, CTDSP2, LATS2, DYSF, PDGFC, SUCLG1, HSPA1L, PPA1, IDH1, RDH11, PPP2R5C, TMC7,
CWC25, KCTD19, SETMAR, EFNA1, MYH10, N4BP1, ZNF518A, WWP1, CITED4, VGLL4, ALDH1B1, FANCL, SHLD2, ANKDD1B, CSTF2, ZNF235, BOC, ZSCAN32, SMIM8, TRIM52, TGIF2, FUNDC2, DBF4B, NKAPD1, HSPA4,
PMM1, DNAJA1, CSRNP3, ITGB8, FADS1, TPT1, CEP170, SLC35D4, GRPEL1, GLB1, ST7L, BAHCC1, STXBP1, EBP, VARS2, PKM, C5AR2, EIF1AD, KDM2A, NRG1, KLHL20, ING1, NADK2, LZIC, TMEM255B,
NUDT13, RCCD1, STX5, RPL29, ATG16L2, SSBP3, DENND3, ASB6, ELK3, STMN1, RGS14, SETDB2, PSMG4, HDAC9, CDK14, LRIF1, KHDRBS1, CWC27, SMLR1, DIPK1B, RRM2B, SLC25A13, TRDMT1, IKZF5, NPDC1,
ADPRHL1, ALDH1L1, PARP2, NEK2, PRKN, AKAP19, NRG4, GALM, CDHR5, AQP8, RPS4Y1, WASHC4, DHX29, NFIX, ABI1, PDE6D, USP45, SARNP, ATP13A4, SLCO4C1, TMEM200A, SCYL1, MEF2A, SH3BGRL3, BLZF1,
CENPBD1P, MAST4, TTC32, NUTF2, NOM1, TMEM35B, SRGAP1, CAPZA2, NACC1, RTN4RL1, TAF5, CEP135, SGMS1, ATP13A1, TSSK3, EPOR, RPS5, STK16, HDGFL3, GFI1B, MCAT, GORAB, PCYT2, TLCD3B, CLEC1A,
HOXB6, LRRC8A, DLG5, LGI4, MSH2, KBTBD3, CDC14B, CPSF3, INPP4A, RAET1E, NEK8, OTULIN, SMPDL3A, HDHD2, PHLDB1, CDC73, TDRD9, DKK2, PPOX, SKA1, NGEF, TMEM208, COL7A1, EDN2, SHISA5,
RPL14, SPATA13, SERGEF, RHNO1, C20orf204, MYO1H, GOLM1, RANBP9, LRRN4, C14orf93, ARRB1, LBP, PIP4P2, TCEAL8, AOC2, ALDH6A1, RPL22, WDFY1, CRYGC, KDM1A, AMFR, CNTRL, DYNLRB1, FLRT3, TMEM230,
PLTP, GOLGB1, ZNF598, TRAPPC9, PRPF8, FHL2, SMAD2, SERPINE1, PLAA, USP38, MIR1915HG, C21orf58, ARMC7, BICRA, METTL8, TRPV3, TSPAN10, TFAP2A, IFITM3, TIMCC, CRYBG3, CRBN, RCHY1, MAPK9, CERS2,
ITIH4, DNAJC19, C2orf68, ATP23, TRAJ31, IL40, ZNF317, SHROOM2, FOLR3, CFAP58, TIGD7, GLG1, KIAA2013, CYP2R1, UMAD1, NLRC4, SLC9A9, GLIPR1L2, OSBP, MRTO4, EDA2R, EVPL, ELL3, TIMM9, PC,
RNF115, USP3, GPAT3, AQP5, RABAC1, PTK2B, DHRS9, TMEM248, EMX2, JCHAIN, SEMA6A, SWT1, CRACD, DNAJC5, ESR1, WSB2, PIGC, FGD4, SCD, CLASP1, SFT2D1, JAK1, PPP2R3C, UQCRQ, NUDT3,
SUOX, DBNL, CHRNA6, FAM227B, SLC25A39, TPP2, JMJD4, ZNF19, MEIS1, CSDE1, ISY1, DEPP1, BMPER, CEP89, SFXN3, SSC5D, FGF22, ZNF230, NTN3, HP1BP3, CEP83, FXYD3, RPAP1, TRERF1, FAM110B,
ERICH1, ZNF217, FPR1, RFX1, TXNDC11, GRIN2D, TGFBRAP1, HOXD10, CNOT11, TTYH3, DPP4, IGHE, SUCO, IFT52, PSORS1C1, CHEK1, YPEL2, RET, FNIP2, HMSD, PMEL, PRR35, LAMB3, HECTD3, HNF1A,
C9orf85, KRTAP5-7, AFG2A, NBPF19, RGS13, WNT5B, PDCD6, GEMIN6, FBXL12, PPM1M, CDON, IFNAR1, CAPZA1, RBM10, BAZ2B, ZNF567, CHFR, VAV2, MILR1, BATF3, IPCEF1, FANCI, TMEM51, EFNA2, DNPH1,
ADPRS, PRKAA1, PAK2, CANX, ZNF839, RDH5, KIAA1671, CCNC, CNOT6L, ETV6, PKNOX1, ITCH, NUP153, WRAP53, UCHL3, TMCO6, RTCB, SPARC, DNAJC30, NF1, SV2B, CPLANE2, DGKI, YDJC, CDKL3,
PDXK, GNAS, ADAMTS6, TEP1, ANKRD34A, DPP9, PTAFR, TNIP3, AIP, THADA, PHF8, C19orf25, DIRAS1, CPAP, TOMM70, PHETA1, FZD8, CSF2RA, TRAF3, MRPL20, C18orf54, GLP2R, SET, GRIK5, TM2D3,
ARF1, CCDC197, EIF4G1, ATL3, CD99L2, PTX3, BTF3, DAW1, PPM1H, HMGA2, SRSF7, RBFOX2, OPN4, FMNL2, SREK1IP1, TBXAS1, SLC15A4, PI4KB, RAB1A, MRPL42, SCLY, SRRM5, SARS2, SURF1, COL8A1,
PIEZO1, MX2, RAB40A, RBBP8, ETV5, HDAC6, BHLHA9, ZNF561, MYNN, C2, RNFT2, HCST, SACM1L, RAC3, SLC38A1, CELF2, MINDY3, RPL27A, FBLN5, CDHR4, KLF6, DOLPP1, TMEM185B, LRFN4, INKA2,
C15orf40, CLCN7, CHLSN, DHX8, MAPK1IP1L, SEC14L2, ARPP19, ZNHIT1, AHNAK2, TMEM126B, ZFTA, DNA2, ZSWIM5, UBXN2A, USP7, PRR19, VEZT, TRUB2, EFNA5, CCT4, ATP8B2, ABHD2, PSMB1, PHYHD1, TMEM116,
SLC30A10, ECT2, CDK17, ODC1, CDC42BPB, NDUFB3, AIF1L, CPT2, COX10, CACNG7, CCDC24, TBC1D24, ILF3, RAD54B, SLC25A30, ARPC5L, CHMP7, COG4, ZNF175, SYNJ2BP-COX16, ESYT1, SUPV3L1, FAM53B, ALG3, ATP1B1,
MTOR, MEIG1, CCRL2, GPAA1, KBTBD4, DTYMK, TINAGL1, SH3BP1, PRSS42P, SRSF2, CDC40, PYGL, TTC19, HNRNPU, POLR2M, FAM43B, GLDC, TAF6, MYG1, VAPA, LIG4, PLCH1, ACIN1, PALB2, PAAF1,
FAM110C, HMBS, ST6GAL1, MAP4K2, ALB, DLGAP4, UEVLD, CEP104, ADNP2, COL6A1, FASTKD2, TCHHL1, HAVCR2, FUT2, PTPN14, HOXA7, HCFC1R1, KCNH7, PKP4, RCC1, STAT5B, ARMC1, ARID4A, UTP6, SLC25A26,
PRKAB2, PDXDC1, CA6, DRAM1, KCNQ1, PDXP, PIP4K2B, ABCB9, COMMD5, C3orf49, GJA1, USP39, LSM4, TNS4, ADAMTS1, MATK, SRRD, NKAIN4, SPART, KLHL27, C16orf96, C19orf85, RHPN1, ZNF780B, MYCL,
BTG1, ABI3, GTF2E1, EXOSC9, CDC42, SYCP3, ACOX1, TCIRG1, UPF3A, HSD3B7, RPL26, SPRR3, NUDCD1, GGA2, PIP5K1A, COX5A, ZNF865, LANCL1, PSD, CKLF, SRD5A3, DOHH, SGTA, NUP214, CX3CL1,
HUWE1, TMED2, DYNC1LI1, NFX1, SGO1, FBXO46, TNNC1, ZRANB2, GOLPH3, NDUFB5, BAG6, FSD1, PHLDA2, NTNG1, UBE2F-SCLY, ATMIN, CAGE1, AKAP8, HIRA, MBLAC2, MED29, KPNA4, NUP205, H2BC21, MEIOC,
GKN1, FAM220A, GTF3C5, ZBTB1, ELOVL5, SPRR1A, AKAP7, NDUFAF3, ZNF614, RMDN2, ANKS1B, COA1, COMMD9, ZSCAN16, HAMP, SOX7, CPS1, COX15, GIPC1, ZSWIM2, RXFP3, SPRR1B, CITED1, PHTF2, MPV17,
CCP110, BAD, ZDHHC24, GRIA1, GNS, ARID4B, ELL2, ZNF441, SMIM24, TMEM187, LDHA, SMIM35, C2orf92, ARSD, PRTG, NUMB, NSG2, SYNJ2BP, LZTS3, TBC1D23, SLC35G2, WRN, CSPG5, TLN2, TENT4A,
SSRP1, BCAS4, FAR1, CNTFR, SYNCRIP, CCR4, SLCO2A1, OVCA2, SMKR1, ANKMY1, BCAM, MICU2, NEURL2, TMIGD3, SMARCD1, USP18, EGLN2, MTLN, CLN3, SLC13A4, EEF1A1, FBN1, STRADA, CSNK1A1, PPM1B,
BRCA2, RAB11A, OXTR, CMKLR2, USP40, ABCC2, SLC25A46, MANF, MSL1, SLC34A1, EIF4E3, KIF13A, DGKA, DRG1, RBPJ, COG8, SEPTIN3, GCSH, USP35, TMEM106B, ZBTB16, LEMD3, GSDMB, AHSA1, MXI1,
SLC29A2, RMND1, PTPN6, PRPSAP1, TSNARE1, ZC2HC1B, ACSS2, ATRIP, TMEM243, ZNF771, TYRO3, PPP6R1, BLCAP, SIVA1, SP4, MATN3, BABAM1, HAPLN3, IRX5, GALNT11, MTHFS, KCNH2, AMOTL2, FAM168B, CPEB4,
KCTD2, ERC1, CCDC142, SPNS2, STARD10, ANKRD11, DDX31, ZNF558, OSBP2, SUSD1, COLEC10, EMILIN2, CLP1, ZDHHC12, NCAPG2, AOPEP, PHOSPHO1, PHTF1, E4F1, CHRAC1, RGS1, GNA13, PLAU, SZT2, ZMYM6,
ST6GALNAC5, SLC7A6OS, TARS1, CFAP54, SETD1B, MAP1LC3A, NSUN4, TMEM131, ZNF282, PINX1, UBN1, TBC1D2B, SLC9B2, DNAH1, ORC3, CAPN7, CYB5B, PAOX, ME3, APOL2, WNT3, MXD1, FAM43A, LRMDA, UROS,
ENTPD6, KIN, API5, PLEKHA6, SELENOO, YKT6, PML, ZBED11, DNHD1, CDC45, TASOR2, MESD, FOXM1, ABCD3, MYH9, ZCCHC24, PTRH2, DHRS1, VARS1, SMTN, RNPC3, BTBD19, TCF7L2, TEKTIP1, DESI1,
ACTR2, CEP55, ZFP28, ANKLE2, IPO4, PGM1, SKIC8, VPS41, KCTD11, F2RL1, BMPR2, TRAC, DNTTIP2, PLAGL2, SLC16A3, DTWD1, CACYBP, MX1, AGO1, SIK2, RALGAPB, RBM4, C11orf16, UGT2B11, KCNV1,
ABCB10, UPP2, AKIRIN2, SPEF1, SCARB1, ABHD17C, MGME1, WDFY3, HAP1, HMGCL, KCTD13, FAH, SLC28A1, PAAT, PIK3CD, PLEC, MAP7D2, NR6A1, METTL2B, CSNK1E, OR13J1, SFRP4, MTR, RAB29, BCR,
NIF3L1, ZBP1, ANKRD10, FASTKD1, DPAGT1, TNRC18, DFFA, PLBD2, PPM1F, NOS1, ALG11, CCDC66, IQGAP2, GTF3C1, VMP1, SUDS3, ERVK3-1, ZNF438, PPCDC, KHSRP, POLR2H, PAQR3, SMAD7, SCOC, CLDN24,
PTMS, MTCL3, MAF1, KLRG1, DHX57, USP8, PRDM10, AMACR, C3orf38, SDK1, USPL1, ZNHIT3, PRDM11, INTS14, APPBP2, CTBP2, BRIP1, BTBD10, GPBP1, EHF, TMEM232, RABGGTA, ZCCHC8, GNAI1, TAF13,
SF3B3, MMP1, INPP5B, KLHDC1, CARD19, NUP62, TIMM17B, SLC6A11, PUSL1, ATPAF1, RNASEH1, CASP9, GUSB, SLC33A2, POLE3, POLM, SGTB, ZHX1-C8orf76, ATP13A3, POGK, WNT5A, DENND1B, MIX23, RPS6KL1, RIC8A,
ARID3A, STRA6, PEX14, ERGIC2, ABCA2, COX7A2, ACO1, GPRC5C, KIAA1143, EIF4B, CCDC34, HTT, FOXQ1, SLC25A11, ATP5MC1, SNX11, CHRNB1, IQGAP3, PTPA, RBIS, ATP7B, IRX4, COQ10B, BCCIP, FIG4,
NOC2L, KDF1, CELF4, RGS12, ARHGEF17, ATF6B, SERPINA3, GREB1, TNFAIP1, ZNF71, PSMB9, DCK, SPTY2D1, ZNF587, H1-5, UBOX5, PHKG2, AMBP, RPLP0, DDAH2, SYNC, PDCL, TET2, CASTOR1, PRR5,
NOCT, TTLL11, C19orf38, DHTKD1, BRD10, ARPC1B, PHKB, UCP2, TAF1, GUCD1, CES1, PPIE, NOP56, ZCCHC10, PRR16, CAPN15, FAM193B, PGK1, OCIAD2, HERC5, TLCD4, CCN3, SYTL1, MINDY1, SLC9A5,
LAMP2, SEH1L, TAF1D, WASL, MPHOSPH8, PABIR3, C11orf98, CRY1, ARL5B, PATZ1, ATP8A1, CCDC81, NDUFA9, WTIP, IGFBP2, PDCD2L, TTC9B, GANAB, CHIC2, RUSC1, CENPK, CERS6, ACTG1, ADRA2C, TNFRSF10D,
ASB4, WDR18, RAB2B, CCT3, ENOPH1, DOCK6, SMG6, RETREG2, SNAP29, ATP2B1, HIRIP3, XRCC4, ANKRD12, CDC16, PUS7L, PLPP6, NKIRAS1, ZNF669, RRBP1, NAA40, CRISP3, NPHP3, MCMBP, MYADM, POLR1G,
TJP3, RNF126, PSMC1, FBL, ANKRD24, NIFK, PDZD8, ZC3H11A, GSDMC, APOA2, TAMALIN, EDF1, AREL1, KLC1, SFT2D2, AZIN2, THNSL2, B3GNT3, ZDHHC1, SLC39A11, UGDH, YOD1, LAMA4, TTR, ZBTB4,
THOC2, ZNF571, ANXA2R, RHCE, MAML1, MRPL27, NSMF, GNAZ, SUN2, ARHGAP25, ROBO4, NEK5, LY6E, CPSF6, MIS18BP1, PEAK1, ZNF551, PRKACA, ITPR1, DDX3Y, LMF2, SRPRA, CD58, BLVRA, HSPA12A,
MAPRE3, TEX22, PHRF1, HLA-G, ARL4D, FAM111B, TRAV13-1, INO80B-WBP1, MCM2, TENT4B, SIN3A, TLE4, TMPRSS6, LETMD1, NAGPA, GLT8D2, CPSF7, LAMA2, EGFL8, DHRS12, ARF3, TSPAN1, RASAL2, FCRLB, LACTB,
COA5, S100A12, RGS9, ANKS3, ANAPC15, CENPA, COCH, OFD1, NFIB, GLRA1, FKSG59, ATG101, ORMDL2, SMCHD1, ZSCAN26, MCC, TNFSF14, TGFA, RLF, RPS9, MYBPH, FAU, VCAN, NSUN2, SVIL,
SHARPIN, SLC12A9, RAB1B, MED12, MMP8, ARMH3, HNRNPR, TRIM41, ZFAND5, TMT1B, TMTC4, LRP5L, CENPM, SLAMF7, RNF145, ERAL1, CFAP20, DHFR, LRRC2, CLNS1A, NOP14, SLC25A32, DPH3, SLIT2, PXK,
GOLGA4, G2E3, PDE7B, TMEM120A, MISFA, CCR3, CCDC87, BOLA1, TRPC4, CLEC16A, ACBD5, TMED10, PTOV1, OAF, PKP3, HSCB, AJUBA, MGST1, CLDND1, PRKCH, SYNJ1, GUCA2A, EXOC2, SIRT5, RIGI,
COQ8B, RSU1, AURKAIP1, DPH2, TAS2R1, EVA1B, LOC100505841, GGN, FAM20B, SMG1, NUP107, ZNF483, SAA4, SLC7A5, TYMP, SLC12A4, SMIM29, ATP10D, VMA12, IQGAP1, PLAT, NCAM1, CELSR2, ABRAXAS2, MED30,
FTO, PMS1, SHC3, DDX23, TMEM86B, LOX, SASH1, RRP36, SIGMAR1, PYY, NCAPH2, CPA4, PIERCE2, TPRKB, ANKAR, GPR157, SLC12A5, ASPHD1, LRCH4, SGK2, ETFDH, SLC7A2, MRPL57, APLP2, POU2F1,
IGF2R, TUSC1, RAVER2, MICAL2, BLOC1S5-TXNDC5, METTL13, DAB2IP, MISP3, DCAF11, MNX1, IKBIP, CDKN2C, ZBTB35, AGAP3, DYNLRB2, TRMT61A, PLRG1, SLC12A2, C11orf91, DICER1, RBM39, CCDC70, ATG3, DNASE2, ISG20,
ANKHD1, AAMDC, KRT34, IRX3, SUFU, PLA2G4F, MICAL3, RCN1, LRRC27, CCNF, R3HCC1L, TRIM2, WDR54, FBXO34, KLRF2, ROPN1B, ST13, CASK, AFG1L, SCRT1, PTK6, PRSS22, ETS1, DFFB, TMEM37,
HEATR1, USF2, STAB2, PHF21A, AKAP3, ACYP2, CLUL1, QTRT1, TOR1B, ZNHIT2, INTS9, LRRC71, HACD4, FYTTD1, ALAD, ARV1, ZDHHC7, TIMM44, SOAT2, SLC25A20, METTL2A, RNF220, PAFAH1B1, KHNYN, HMGCS2,
CNDP2, ZNF331, ATP5MF, ZNF644, SLC37A3, EYA1, SIGLECL1, FOXK2, SYTL2, MAP3K7CL, KDM2B, SDHAF2, PPT2, RPS27, MRPL48, PLXNB2, ZC3H10, NARF, FLVCR2, PSMC5, ZNF610, KCNH1, CAPZB, NAGLU, PLEKHH3,
RUFY1, ZSCAN9, ESF1, POLR3GL, PRR14, SLC75A1, PLAUR, POPDC3, SLC30A6, HMCN1, PLCXD2, TJP1, RAD51B, GNGT2, BECN1, SETX, HECW2, H2AP, FAM168A, SYS1, MFSD11, WWOX, SLC4A8, SLC19A3, TOMM40,
RAB40B, XPO1, CDK18, SKA2, GLO1, THBS1, ARMC9, LAMB2, DLX4, ZNF623, SLC35B4, COA8, CES2, MTRNR2L3, DDX54, EPHX3, ECM1, MITF, PPIL1, MARCKS, TRIM28, CNOT12, TRBV6-1, CNNM3, INTS1,
ABHD5, NAMPT, PHB1, TMEM109, ZNF804A, ACOX3, NPHS1, LMTK1, PPM1A, CALM3, WFDC3, SCN9A, MADCAM1, FAM151B, RAB27A, WDR93, WDR17, PPP4R2, NCBP1, PHACTR4, ZNF474, TCF7L1, CTHRC1, RPL26L1, COL19A1,
CCDC183, ZNF184, SNX1, CCL27, P4HA1, ANTXR2, KLHL21, CASP2, TLX2, SAMD14, TXNRD1, EIF2B3, CT62, COX8A, DIP2B, ZSCAN30, TOP3B, AHCY, CD46, NUDT8, METTL6, FOS, GADD45GIP1, HMGA1, H2BC12,
ZNF583, PEX11A, CALD1, ZBTB9, ZHX3, LARS1, TP53, SEMA3A, C2orf15, MEIOSIN, PRMT7, SDE2, SCAMP4, KRTAP2-1, BTN3A3, CDC25A, B3GALNT2, DDX5, PIK3C2A, CCDC62, MRPL53, PTPN13, SNX18, CTIF, CUZD1,
THAP9, MFNG, LRP2BP, TIMM22, TSLIG3C, LARP7, PDIA3, SGK3, NBR1, VPS37C, TRIM32, SLC4A1AP, PLIN3, GNE, GRAMD1A, COPE, ALOXE3, AMDHD1, TFEB, STRAP, HPN, ST8SIA1, ZW10, AKT3, BACH2,
PSMA1, SEC24A, HMMR, NME2, ATRN, AKR1C2, TBC1D1, CST7, MYOCD, LRTM1, ARHGEF2, PDSS1, CDC27, SCAI, SMPD4, CYREN, ARFGEF3, CIAO1, SCT, NOTUM, KCNN4, DPF3, PTPRD, CFAP263, CCNY,
HSPB6, BBS2, SUN5, ABCD4, DGAT2L6, AGL, ALOX12, DENND10, DNAAF4, TMUB2, ADO, HSD11B1, RCAN3, CEMIP2, SCARB2, PAPSS2, PPP1R13L, SENP8, BTBD2, TPSG1, VCAM1, OGFOD3, TERF2, ERAP2, TSHR,
NCEH1, SYNRG, TNIP1, MYO1A, ARRDC2, SLC25A42, ILRUN, ARHGAP35, TEN1, GPS2, KLHL41, ELOVL2, ALCAM, IL19, ABHD13, HYOU1, ETS2, BAG5, PTRH1, SRPK2, JUP, ZNF613, IZUMO1, PPP1R3D, PUM1,
VSNL1, CSE1L, LTC4S, ARFRP1, COPS3, BRMS1L, HNRNPH2, NDUFS6, ZFP36L1, ZNHIT6, DNAJC11, LOXL1, CFAP52, BPGM, SPINT2, MTERF1, PROCR, TAB1, MCMDC2, SEPTIN11, CNFN, F7, CCDC57, ADGRG3, MED16,
SLC39A6, NHLRC3, DHX15, FSTL4, TMEM44, RBBP8NL, CCDC167, MAP3K11, POU3F2, CCDC82, SRCAP, ZMYND8, WAPL, FNDC3A, RAB7A, TCF25, PPP3R1, OXER1, AMBRA1, ADAT1, FADD, KIFC1, AMOTL1, CDK5RAP2, TMEM43,
MFGE8, TSEN2, CCNG2, ORC5, DYNLT2B, SLC35E3, ALG10B, SCYGR1, SLC9D1, ZNF485, FRS3, FBXW2, TSPYL2, STRN3, CALHM4, GIGYF2, UBE2N, IGLJ6, CRYGS, TOB2, FEM1A, PPME1, SIPA1L1, RCOR2, FHOD3,
HSD17B6, MFSD1, MXRA8, CHPF, CDC50A, ANAPC1, EYS, METTL5, PMPCA, TNRC6A, RRAGC, AKR1C4, LIMK1, RIPOR1, TMEM132A, SLC25A12, UBE2V1, CCDC22, TCF3, USP5, NTAQ1, SEMA5B, CUL7, GLCE, SIRAL1,
HDAC11, PUS10, GOLM2, EIF4EBP3, JCAD, TBX15, SRRT, MGP, PEX19, C10orf143, PHACTR2, KCTD3, GSE1, SACK1E, ATXN1, ISLR2, ZNF415, TMEM41A, CASP10, WDR48, TMEM263, MPZ, AK5, RARS1, RPS26,
NABP2, HNRNPUL2-BSCL2, ARAP3, EOGT, ACTR1A, DSC2, DNAJC25-GNG10, ARRDC4, PGBD1, SMAD1, GLDN, ZNF396, SFPQ, CYC1, ARMC10, RARA, LSM5, ZBTB24, DBX2, SP100, OFCC1, ZNF337, PAFAH1B3, TMBIM4, CMTM8
